microRNA set: GO0030501 positive regulation of bone mineralization
Species: Rattus norvegicus
Database: miEAA, miRWalk GO mature

microRNAs (9):
- rno-miR-130a-3p
- rno-miR-23b-3p
- rno-miR-290
- rno-miR-30a-5p
- rno-miR-30b-5p
- rno-miR-30c-5p
- rno-miR-30e-5p
- rno-miR-382-5p
- rno-miR-494-3p
